# congenital disorder of glycosylation Ia

Organism: Drosophila melanogaster
Source: Alliance of Genome Resources disease annotations
Evidence codes: IEA electronic annotation

A congenital disorder of glycosylation I that is characterized by a severe encephalopathy with axial hypotonia, abnormal eye movement, pronounced psychomotor retardation, peripheral neuropathy, cerebellar hypoplasia, and retinitis pigmentosa and has material basis in homozygous or compound heterozygous mutation in the gene encoding phosphomannomutase-2 on chromosome 16p13.

Associated genes (6):
- atk (artichoke): marker via orthology, IEA based on IGFALS (Hsa)
- cDIP (Common Dpr-interacting protein): marker via orthology, IEA based on IGFALS (Hsa)
- CG18095 (uncharacterized protein): marker via orthology, IEA based on IGFALS (Hsa)
- CG42346 (uncharacterized protein): marker via orthology, IEA based on IGFALS (Hsa)
- conv (convoluted): marker via orthology, IEA based on IGFALS (Hsa)
- Pmm2 (Phosphomannomutase type 2): implicated via orthology, IEA based on PMM2 (Hsa), SEC53 (Sce)

Identifier: DOID:0080552
Synonyms: carbohydrate-deficient glycoprotein syndrome type 1A; carbohydrate-deficient glycoprotein syndrome type Ia; CDG1A; CDG Ia; CDGIa; congenital disorder of glycosylation 1a
Parent terms: is a congenital disorder of glycosylation type I; is a autosomal recessive disease
